GO term: tRNA (uridine) methyltransferase activity
Species: Caenorhabditis elegans
Database: Gene Ontology annotations
Description: Catalysis of the transfer of a methyl group from a donor to a uracil residue in a tRNA molecule.
Identifier: GO:0016300
Synonyms: tRNA (uracil) methyltransferase activity
Parent terms: is a tRNA methyltransferase activity
Child terms with annotated genes: tRNA (uracil(54)-C5)-methyltransferase activity, S-adenosyl methionine-dependent (1); tRNA (5-carboxymethyluridine(34)-5-O)-methyltransferase activity (2); tRNA(Ser) (uridine(44)-2'-O-ribose)-methyltransferase activity (1)
Aspect: molecular function
Evidence codes: IBA biological aspect of ancestor

Genes annotated directly (1):
- C23G10.7 (putative tRNA (uracil-O(2)-)-methyltransferase): enables, IBA

Further genes annotated to more specific terms (3):
- alkb-8 (Fe2OG dioxygenase domain-containing protein)
- C35D10.12 (Methyltransferase type 11 domain-containing protein)
- trm-2A (RRM domain-containing protein;tRNA (uracil(54)-C(5))-methyltransferase)
